PMC10819745__F3
Homo sapiens, Harmonizome dataset PFOCR Pathway Figure Associations 2024

Pattern diagram of immune cell response process triggered by PRR signal triggered by HSV-1 infection (Pathway Figure Optical Character Recognition, )

Study: PMC10819745
Link: https://pfocr.wikipathways.org/figures/PMC10819745__F3.html
Set type: pathway
Association: protein-pathway associations extracted from figures in published literature
Measurement: association by literature curation

Genes (17):
- TLR9 (toll like receptor 9)
- MAL (mal, T cell differentiation protein (MAL blood group))
- CGAS (cyclic GMP-AMP synthase)
- IFI16 (interferon gamma inducible protein 16)
- TRAF3 (TNF receptor associated factor 3)
- IRAK4 (interleukin 1 receptor associated kinase 4)
- INF2 (inverted formin 2)
- TLR2 (toll like receptor 2)
- TLR7 (toll like receptor 7)
- TLR8 (toll like receptor 8)
- MYD88 (MYD88 innate immune signal transduction adaptor)
- TLR3 (toll like receptor 3)
- IRF3 (interferon regulatory factor 3)
- TBK1 (TANK binding kinase 1)
- TRAF6 (TNF receptor associated factor 6)
- IRAK1 (interleukin 1 receptor associated kinase 1)
- MAVS (mitochondrial antiviral signaling protein)
